# pectus excavatum

Organism: Homo sapiens
Source: Harmonizome dataset HPO Gene-Disease Associations
Set type: phenotype
Association: gene-phenotype associations by mapping disease genes to disease phenotypes
Measurement: association by data aggregation

A defect of the chest wall characterized by a depression of the sternum, giving the chest (pectus) a caved-in (excavatum) appearance. (Human Phenotype Ontology, HP_0000767)

Genes (135):
- PIGT (phosphatidylinositol glycan anchor biosynthesis class T)
- HSPG2 (heparan sulfate proteoglycan 2)
- SKI (SKI proto-oncogene)
- PIK3CA (phosphatidylinositol-4,5-bisphosphate 3-kinase catalytic subunit alpha)
- SLC2A10 (solute carrier family 2 member 10)
- DDR2 (discoidin domain receptor tyrosine kinase 2)
- RAB3GAP2 (RAB3 GTPase activating non-catalytic protein subunit 2)
- FLNB (filamin B)
- FGD1 (FYVE, RhoGEF and PH domain containing 1)
- HDAC8 (histone deacetylase 8)
- RET (ret proto-oncogene)
- MGAT2 (alpha-1,6-mannosyl-glycoprotein 2-beta-N-acetylglucosaminyltransferase)
- CHST14 (carbohydrate sulfotransferase 14)
- SELENON (selenoprotein N)
- TGFB3 (transforming growth factor beta 3)
- CRTAP (cartilage associated protein)
- SMC1A (structural maintenance of chromosomes 1A)
- KDM5C (lysine demethylase 5C)
- SOX10 (SRY-box transcription factor 10)
- NSUN2 (NOP2/Sun RNA methyltransferase 2)
- NFIX (nuclear factor I X)
- SHOC2 (SHOC2 leucine rich repeat scaffold protein)
- KAT6B (lysine acetyltransferase 6B)
- UPF3B (UPF3B regulator of nonsense mediated mRNA decay)
- SCARF2 (scavenger receptor class F member 2)
- A2ML1 (alpha-2-macroglobulin like 1)
- CREBBP (CREB binding lysine acetyltransferase)
- CHRM3 (cholinergic receptor muscarinic 3)
- TCTN3 (tectonic family member 3)
- TGFBR1 (transforming growth factor beta receptor 1)
- XYLT1 (xylosyltransferase 1)
- PDHX (pyruvate dehydrogenase complex component X)
- HACD1 (3-hydroxyacyl-CoA dehydratase 1)
- ZEB2 (zinc finger E-box binding homeobox 2)
- IHH (Indian hedgehog signaling molecule)
- PTPN11 (protein tyrosine phosphatase non-receptor type 11)
- TBL2 (transducin beta like 2)
- SDHC (succinate dehydrogenase complex subunit C)
- MEGF8 (multiple EGF like domains 8)
- FGFR3 (fibroblast growth factor receptor 3)
- ROR2 (ROR family WNT receptor 2)
- RPS6KA3 (ribosomal protein S6 kinase A3)
- FKTN (fukutin)
- HSD17B4 (hydroxysteroid 17-beta dehydrogenase 4)
- COL5A1 (collagen type V alpha 1 chain)
- PQBP1 (polyglutamine binding protein 1)
- B3GLCT (beta 3-glucosyltransferase)
- ATP7A (ATPase copper transporting alpha)
- BPNT2 (3'(2'), 5'-bisphosphate nucleotidase 2)
- TPM2 (tropomyosin 2)
- CHRNG (cholinergic receptor nicotinic gamma subunit)
- SMC3 (structural maintenance of chromosomes 3)
- WNT5A (Wnt family member 5A)
- SMS (spermine synthase)
- FMR1 (fragile X messenger ribonucleoprotein 1)
- ACTA1 (actin alpha 1, skeletal muscle)
- RIT1 (Ras like without CAAX 1)
- EFNB1 (ephrin B1)
- BAZ1B (bromodomain adjacent to zinc finger domain 1B)
- VPS13B (vacuolar protein sorting 13 homolog B)
- IRX5 (iroquois homeobox 5)
- GTF2I (general transcription factor IIi)
- ALDH18A1 (aldehyde dehydrogenase 18 family member A1)
- AMER1 (APC membrane recruitment protein 1)
- WDR35 (WD repeat domain 35)
- PIEZO2 (piezo type mechanosensitive ion channel component 2)
- FBN1 (fibrillin 1)
- RAF1 (Raf-1 proto-oncogene, serine/threonine kinase)
- IFT43 (intraflagellar transport 43)
- IGF1R (insulin like growth factor 1 receptor)
- INPPL1 (inositol polyphosphate phosphatase like 1)
- ZDHHC9 (zDHHC palmitoyltransferase 9)
- DHODH (dihydroorotate dehydrogenase (quinone))
- CLIP2 (CAP-Gly domain containing linker protein 2)
- GPC3 (glypican 3)
- SDHB (succinate dehydrogenase complex iron sulfur subunit B)
- LIG4 (DNA ligase 4)
- CD96 (CD96 molecule)
- FBLN5 (fibulin 5)
- PPIB (peptidylprolyl isomerase B)
- COL1A1 (collagen type I alpha 1 chain)
- KRAS (KRas proto-oncogene, GTPase)
- SLC9A6 (solute carrier family 9 member A6)
- SLC16A2 (solute carrier family 16 member 2)
- TPM3 (tropomyosin 3)
- COL5A2 (collagen type V alpha 2 chain)
- COL1A2 (collagen type I alpha 2 chain)
- ELN (elastin)
- CBL (Cbl proto-oncogene)
- NIPBL (NIPBL cohesin loading factor)
- GTF2IRD1 (GTF2I repeat domain containing 1)
- SOS1 (SOS Ras/Rac guanine nucleotide exchange factor 1)
- ZBTB20 (zinc finger and BTB domain containing 20)
- RFC2 (replication factor C subunit 2)
- KLLN (killin, p53 regulated DNA replication inhibitor)
- COL3A1 (collagen type III alpha 1 chain)
- SDHD (succinate dehydrogenase complex subunit D)
- EMD (emerin)
- FAM20C (FAM20C golgi associated secretory pathway kinase)
- NF1 (neurofibromin 1)
- EFEMP2 (EGF-like fibulin extracellular matrix protein 2)
- IGBP1 (immunoglobulin binding protein 1)
- CUL7 (cullin 7)
- CBS (cystathionine beta-synthase)
- COL2A1 (collagen type II alpha 1 chain)
- BRAF (B-Raf proto-oncogene, serine/threonine kinase)
- MED12 (mediator complex subunit 12)
- NAA10 (N-alpha-acetyltransferase 10, NatA catalytic subunit)
- GPC4 (glypican 4)
- MEGF10 (multiple EGF like domains 10)
- MYL2 (myosin light chain 2)
- PTCH1 (patched 1)
- TGFBR2 (transforming growth factor beta receptor 2)
- B3GALT6 (beta-1,3-galactosyltransferase 6)
- KIF7 (kinesin family member 7)
- FLNA (filamin A)
- LMX1B (LIM homeobox transcription factor 1 beta)
- PTEN (phosphatase and tensin homolog)
- ADAMTSL2 (ADAMTS like 2)
- CCBE1 (collagen and calcium binding EGF domains 1)
- RAD21 (RAD21 cohesin complex component)
- LIMK1 (LIM domain kinase 1)
- MAP2K1 (mitogen-activated protein kinase kinase 1)
- TBX5 (T-box transcription factor 5)
- NOG (noggin)
- COL11A2 (collagen type XI alpha 2 chain)
- NRAS (NRAS proto-oncogene, GTPase)
- MECP2 (methyl-CpG binding protein 2)
- ITGA7 (integrin subunit alpha 7)
- HPGD (15-hydroxyprostaglandin dehydrogenase)
- KANSL1 (KAT8 regulatory NSL complex subunit 1)
- IFT122 (intraflagellar transport 122)
- MAP2K2 (mitogen-activated protein kinase kinase 2)
- AKT1 (AKT serine/threonine kinase 1)
- WDR19 (WD repeat domain 19)

Link: http://compbio.charite.de/hpoweb/showterm?id=HP:0000767
